Gene set: surface
Species: Homo sapiens
Database: Harmonizome dataset GeneRIF Biological Term Annotations
Set type: biological term
Association: gene-biological term associations from literature-supported statements describing functions of genes
Measurement: association by literature curation

Genes (1595):
LCK, CFH, FOXP3, HMGB1, B4GALNT3, CD34, BST2, EPX, MASP1, CD4, NLGN4X, GFAP, IGHM, TOP1, LILRA2, MERTK, KIF21A, RIC3, TFPI, HRG, CPB2, PACS1, GNAI1, SLC26A6, DAG1,
NRXN1, CDCP1, NTS, IGF2R, UBA3, CCL2, SCAMP2, APOC1, ZNF350, ABCC1, MRAP, HAMP, MGAT5B, CHRNB1, PPA1, PLEKHA8, CPB1, TP53, PLCG1, PKD2, SLC5A5, GPNMB, PSEN1, HLA-DRB1, GABRA1,
PRSS1, LHCGR, CD3G, SLC34A1, CD47, BSG, ENPP2, SERPINH1, PLIN2, CETP, TGFB1I1, PRKCA, KCNQ1, GPR39, FOSB, TNFRSF6B, NKD2, PCSK6, CD151, TAF7, PPIA, ERBB2, OPRM1, TEK, INHBA,
CCR3, XPA, GIPC1, JAK1, COL1A1, ADAM12, LTB4R, ADAMTS13, MICA, BCL2L1, ULBP1, ARFGEF2, SLC47A1, NOTCH2, MANF, DLL1, CCNA2, IL15RA, LGALS3, EZR, GRIA4, NOTCH3, AZU1, PDPN, CD19,
ATG3, F11, KIR3DL1, SCOC, SPINT2, HSPA5, UNC119, CD63, ANTXR1, BACE1, RNASE3, PLG, CHRNA3, ICOS, KCNK4, NOX4, PIK3CG, TLR7, GREB1, MICB, AGTR1, LGALS2, EIF3M, CD2, LEP,
GH1, SLC20A2, ANP32B, CLEC2D, COMMD1, DCD, FURIN, ICAM2, CDH1, EDNRB, LTBP2, HLA-A, SLC3A2, ANKRD13B, PLXNB2, SI, BAX, TFR2, PLAT, CRYAA, FOLH1B, TNFSF11, TNFRSF1A, IL17A, CFTR,
HGFAC, LILRA6, NPHS1, SFTPC, HTR1A, CSPG4, APOA5, VHL, DUSP13B, COL5A1, IFNG, GPI, EGFR, AKR1B15, IL1RAP, ACHE, CXCL12, LBP, CRIPTO, FGFR2, BMPR2, CD33, CD79A, DRD2, AGER,
FZD1, TNFSF12, TNFRSF13C, CXCR3, MIF, MMP17, RIPK2, USP14, CHM, PROC, CUL9, LTB4R2, GATA6, MECP2, P2RY1, MSH6, ITGA5, EDNRA, F11R, P2RX7, KLRB1, LCN1, TBXA2R, VIM, GEMIN2,
LRRC32, CFP, HTR3B, CAMP, NCOR1, C1GALT1, RETN, CD1D, IGF2, DEFB4A, CNOT3, BTRC, TAPBP, KCNMB2, KLF4, ANXA2, AKAP5, CD209, CASR, C1QA, ADRA1D, IL4, PRG4, GRIN2A, STRA13,
FCER2, NOTCH1, MYO6, MUC16, FYN, CEACAM1, ACVR1, RAB11B, BRCA1, FCGR3A, HOXA10, KCNH1, SLC39A5, ALPP, MCM2, NAGPA, SSTR2, APLP1, PLAUR, GP9, ITM2B, S100A9, TP63, FBLN5, MIR148A,
KIR2DS2, ARF1, FEZ1, SPINT1, CD14, IGSF11, MS4A1, ANOS1, TRA, BSCL2, CD48, CD109, LIPG, INS, HSPD1, CYP2E1, CTSD, TLR3, IL7, CA2, CTDP1, CORIN, DMP1, LYZ, TGFBR2,
CHRD, HCK, CD244, RAG2, ARFGEF1, LGALS9, S100A10, LEPR, AREG, EBAG9, MCAM, KCND3, FCN3, CD79B, MYD88, GDF2, DAB1, VEGFA, IL6ST, ST3GAL6, RCN1, LDLR, OXGR1, PF4, ASGR1,
FLNB, CTSB, CR1, F8A1, KCNK9, TAC1, STON2, PRKG2, AMFR, CCR5, PTX3, ESR1, PPP6C, CIDEC, PROM1, CD300A, CD200, ANXA11, CSF1R, VKORC1, KLF8, SLC19A3, PEX14, ASIC2, SLAMF6,
EPHB2, PAX5, F9, KIR2DS5, PSCA, IL12RB1, CORO1A, LMNA, ATP5F1A, GRID2IP, ACP1, NEK9, OCLN, IL10, MC1R, GTF2I, KCNA4, TSPAN1, IFNGR2, RET, FCGRT, ORAI1, IFNL3, BRD1, MAPK14,
ERRFI1, TLR5, WFDC2, ATP5F1E, CLEC4E, LCP1, LAMB3, OLR1, PTK2, HLA-B, NCOA1, GDF15, ERCC1, TGFA, ITGAV, RXFP1, CXCR4, CD59, AUP1, CALCR, TNFRSF4, BCR, ASAP1, NPHS2, AKAP13,
DERL1, CBL, IL33, CRYAB, TFRC, BAK1, PDGFB, CLEC5A, RAB4A, GRN, NEFL, SLC5A7, CYP4F2, ITGB4, ACE, COPS5, DLG2, SORT1, TPBG, ULBP2, DGCR2, TAL1, FLOT1, FCN1, AFDN,
CD81, CCN1, DNM1L, SPP1, CALY, CALCRL, TLR1, SLC9A1, IFN1@, PPARG, COMP, PTPRC, NCR3LG1, UMOD, KDR, SFTPB, IL1A, HLA-DOA, MGAT5, GGA3, LGALS1, PVR, NEO1, STRA6, ABCG2,
PRNP, AKT1, IFNAR2, PAX8, ACSL1, RUNX3, POLB, FLT3, ARHGDIA, GPT, ECRG4, SLC6A3, TMSB4X, ATAT1, NOS2, TTPA, REG3A, MAPK3, SLC39A4, SDC1, TLR8, KCNQ3, TAS2R1, EPO, CD96,
PSMA7, NSDHL, SIGLEC7, PLAC1, TNFRSF10B, BMP2, BPIFA1, TRG, PEA15, MMP8, FAP, SDC4, FASN, LAT, DEFB1, CXCR2, ACO1, CD177, CXCL2, CD36, VCAM1, ANKRD13D, EGR1, MCHR1, OPRD1,
CDH9, LILRB2, NFKBIA, SLC5A1, CLEC3A, MC3R, P2RY2, MUC20, IFNB1, PECAM1, TNFRSF12A, LIPC, MSR1, VEGFC, STAT5B, IL18RAP, TNFRSF1B, GGA2, SULF1, PPP3R1, F7, HMGA1, RHBDF1, SLC3A1, CD300C,
OSM, BANP, RAB10, CCR7, PPP1CB, GRIA1, SMAD4, DNASE2B, PTHLH, AHCYL1, CYP17A1, PNPLA2, PLCB2, HMGCL, CD27, MC2R, GABRG2, GNE, FUT3, HLA-C, SLC22A9, GATA3, CD22, LAG3, ITGA1,
HSD11B1, SCARB1, PXN, SH2D1A, CDKN2A, FGFR1, ITGA6, CDH13, ATP6V0C, F3, PACSIN2, SLC2A1, RGR, GHR, ITGB5, MYBPC3, CTTN, CAV1, LMLN, IL10RA, SERPING1, NECTIN1, WNT5A, CERT1, NUP98,
VAMP7, GJA1, LSR, CCKBR, CX3CL1, CTSS, SLPI, APEX1, LPL, HPR, IGF1, MCOLN1, ADGRL1, MAPT, HEY1, DEFA1, SCN2A, PDCD5, TRB, PTPRM, IL15, IL18, WNK4, SLC47A2, UBE2N,
AVPR2, TRPC4, SCN5A, KCNK18, GRM5, CXCR6, ZFYVE26, NEDD9, RFX5, C3AR1, DRD3, TMPRSS11B, SUN1, C5AR1, PLOD3, BTLA, TNFRSF13B, ANGPT2, SNX27, DNMT3L, HSP90AA1, CYP2C9, RAB8A, ANK2, ADRB2,
CXCL8, SERPINB3, PDE9A, ALB, FAS, CCR2, PANX3, AKT2, HSPA8, KCNA3, ABCG8, ETAA1, CSF3R, PRKCE, HIF1A, SLC12A2, SEMA3A, DSG2, BTK, ADORA3, TSPAN7, CCHCR1, FCGR2A, COL17A1, NUCLEOLIN,
ZFPM1, PAWR, GNPTAB, FUT2, SLC1A5, CD38, NOD2, CDC37, SLC4A11, SRY, FCN2, A2M, NECTIN4, BDNF, MTA1, NCR1, GOLGA3, SLC6A4, FCRL5, ERVW-1, MMP14, TNFRSF11B, NEU3, ADORA2B, LY9,
PEX5, CXCL16, BMP7, CDK2, TRD, LANCL2, IL2RA, ERCC4, CD5, RANBP9, RAMP3, LGALS4, HBG2, INHA, LPA, SYK, NRG1, SLC6A2, ARF6, PPP2CA, RNASE1, TNFSF13B, ERAP2, IGHD, GSN,
SNAP25, HEPH, TERF2, CXCL10, CENPS, ARSA, CD74, PSG1, HJV, CNPY4, TCF7, MASP2, ADAM10, CLDN4, GABBR1, ADD1, ITGA2B, FPR3, ITGAL, AGT, MYC, GLMN, C3, HTR3A, ALOX5,
C4BPA, ACKR1, PPIL2, CHRM1, TIMP2, ARL3, TFCP2, ITGAM, HLA-G, RACK1, CD24, RAMP2, CD28, PRKCG, STX3, NOXO1, GCNT2, DPP10, TICAM2, CACNG2, SLC36A3, LY96, NRAS, BRD3, MIR581,
RNF168, BAIAP2, EPS15, CD248, CD180, THRB, ZDHHC21, CYSLTR2, MIR125A, NPC1L1, PPP1R9B, SHBG, GFRA1, MIR92A1, BRIP1, ERAP1, TNFRSF14, SLC9A6, PTGDR2, C4BPB, UBE2D1, DCN, BCAP29, EXTL3, PTPN13,
CADM1, LVRN, KCNE1, FSHR, CEACAM6, GGA1, STAT3, C1S, RBBP4, MMP16, SMN2, LINGO1, NT5E, MBL2, FCGR3B, HGF, HNRNPUL1, H3C14, TNF, TYROBP, NPY2R, RAB25, ULBP3, KCNMA1, SCN3B,
IL7R, CFHR1, ITGB2, F2, IGF1R, CXCR5, MIEF1, CDH5, EGF, PTPRZ1, KRT8, PDGFA, NFKB1, CSF2, SLC23A1, VCP, EED, RAB13, GCK, RAB27B, FCER1A, GRB2, KITLG, PRDX2, NRP1,
CTNNB1, GPC1, NEDD4, SOD1, LGI1, ELANE, CRYGS, KLRC4, RBBP5, DEFA6, SDC2, CD55, COL23A1, CUL7, SVIL, GRIN2B, MUC1, NEDD4L, SLC36A1, PTMA, SELE, NCSTN, HOXB13, GHSR, ABCC4,
ITK, TFF3, PILRB, TRPC1, ADRA2A, NR3C1, PGAP1, TOMM20, TBC1D4, F2RL3, APOBEC3G, HFE, HIP1, C1QB, IGHE, CLCN2, SLC26A4, KCNA1, RIPK1, SLC6A6, KIR2DS3, TMEM131L, BRD4, KCNA5, SCN1A,
GNRHR, CSF3, NR1H3, TMEM183A, MAP2K1, SLC28A3, XYLT2, CALR, SEPTIN8, ABCA1, STIM1, RPS3, CNTN1, C1R, CSTB, SLC4A4, PTK2B, WAS, MAGI1, FCMR, NCR2, VSNL1, ESRRB, IFNAR1, GRIN1,
IGFBP2, BECN1, MET, PDIA2, GPC3, RXFP2, KCNIP2, GZMB, RHD, ERBB3, KCND2, AIMP1, HAS3, CFB, EMP2, JAG1, GTF2B, ADRA2B, IL6, TRIM5, GPR37, RAB1A, USP10, CNOT1, YARS1,
POU2F1, MIEF2, GOLGA7, GOLGA4, MT-ND4, SLC12A3, HPX, SLC1A7, HRAS, TPP1, PLAU, SGK3, SLC29A3, PCSK9, UBQLN1, PEX19, ANGPTL4, TRPC3, MYH11, C4B, KRAS, SUSD4, OXTR, NGF, PAEP,
KTN1, PAPOLG, GJB2, EFNB2, CYBB, OPRK1, GRIK2, ADIPOR2, TESC, FN1, B4GALT1, ECSCR, ANXA6, ESR2, GLTP, HES3, TIMP3, CACNA1G, MC4R, LILRB3, SNAI1, SELENOP, KIT, AHSP, TRADD,
GRIP1, EPOR, SSUH2, CALCA, VTCN1, TNFRSF11A, SLC22A6, SLC9A5, CD300LD, GPR15, CENPB, MYL9, GYPA, ANTXR2, MUC5AC, PAX6, PICALM, TLR4, RBM25, TNK2, CNOT2, TLR6, RAB26, PTH1R, PTGER3,
IFNL1, THY1, NPM1, CD46, TGOLN2, VWF, SPAM1, RAB11A, CKAP4, NPR3, PRKAR2A, EPAS1, LILRB4, FLOT2, KLK3, LEF1, FPR1, GP1BA, AOC3, GP1BB, BRAF, OPRL1, TFEB, TNFSF10, PIP5K1C,
STING1, SCNN1A, SELP, DLK1, PDGFRB, MYH10, APOB, PRG2, ABCC2, MDC1, TGFB1, ICAM3, LMNB1, S100A8, LCN6, DUSP2, PAFAH1B1, CD3D, DRD5, IL3RA, PPIL1, SMAD2, CSNK2A2, IGSF8, PTRH1,
MARCHF8, IL1B, PON1, DCX, SLC9A7, MFGE8, ABCB1, ABCA7, RDX, MFN1, HBEGF, CD9, TTN, FLT4, DRD1, SEPTIN4, MYO1C, TAPBPL, POU2F2, PDZK1, VNN1, F5, IL27RA, CR2, GALNT17,
SUOX, TNPO3, PTGFRN, ADORA2A, FCGR1A, KRT10, AQP2, LILRB1, MMP2, NOX5, FOXP2, MT-ND1, RAB22A, IL21R, PRKACA, ARAP1, PTPRA, KARS1, GABARAP, MKI67, SLC2A3, P2RX4, CD40LG, F13B, STAB2,
CLEC1B, IL4R, CREG1, CXADR, MMP25, SEH1L, STX4, DMBT1, F12, NOX1, PRKCB, AQP4, NPR2, FFAR1, FZD8, CANX, USP20, CD83, DPP4, KIN, CD1A, GPIHBP1, LAMA3, GP5, BMPR1A,
CNR2, OPTN, SLC2A4, SELPLG, DAXX, S1PR1, UBE2D3, ANXA5, TLR2, SPTB, CAPN2, VSIR, SIRPG, EPHA2, PDCD1, PRTN3, GABRB3, FPR2, MIR17, TOMM22, S100A4, GPD1L, PODXL, PRSS8, CD8A,
PLXNB1, FBN1, FGL2, HTR7, SLC16A2, CD86, CDC42, PRKD2, ITGAX, ADIPOQ, PSMD10, CD93, SFPQ, ABCG5, CD274, SLC26A3, THBD, TRPV5, SERPINE1, PRKCD, NIFK, NOD1, ZAN, CUL5, FCGR2B,
CHRNB4, RER1, MPL, CD70, LRFN2, RELA, ITGA3, DLG1, SMN1, PDGFRA, GPRC5D, GPER1, CLU, TERF1, CDSN, NPC1, FOS, IL16, CHRNA7, BCL2, ADAMTS4, AQP9, JAK3, SPN, AQP7,
MAOA, CST3, TNFRSF9, WNK1, SWAP70, LYN, ERBB4, ADARB1, SLC23A2, SLC52A3, ING2, NCR3, MTOR, FCAMR, NPY, CRYGD, ENTPD1, HTR2C, BDKRB2, FAF2, NCAM1, NLRP1, BDKRB1, APOH, ECHS1,
ADAM22, BMP6, GPA33, TRPV4, DSG3, HVCN1, CRIM1, CDH2, TIMP1, FHL2, MARCHF2, HSP90B1, PITPNA, ECE1, LRP1, SLC1A1, P2RY11, ILK, EPCAM, PCNA, CLEC4M, ACTN1, TNFSF13, AGR2, ROR1,
RAC1, P4HB, SPTBN2, IKBKB, RNF115, FCGBP, LONP2, SELL, RLN2, ITGB1, CRK, ACKR3, TNFRSF10A, ITGA2, MAP1LC3A, NTM, TM4SF1, B2M, SNAP23, HES1, SLCO1A2, INSL3, NF2, TNFRSF8, IL22,
MMP7, THBS1, ADRM1, PKD1, SRGN, SCNN1B, TAP1, ST3GAL4, KCNJ2, CTSG, SULF2, RNF41, FIS1, SLC19A1, RAB11FIP5, ACE2, FOXO4, C1QBP, F10, CACNA1C, IL33R, HLA-E, LRP5, GJB1, APOA1,
EDEM1, MT-ATP6, CACNA1B, ST3GAL3, CDK5, GPLD1, SLC26A7, VCL, CHST11, SLAMF1, NR1I2, SFTPA1, AP2A2, MALAT1, TRPM6, FCRL4, FXYD5, HRH2, AR, PLTP, ANPEP, CASP1, MMP1, SLC11A2, CXCL3,
ENO1, SSTR1, MDK, LRP10, FUT4, CLDN3, HPCA, HSD11B2, SMAD3, LTF, PDIA3, SLC1A3, ARRB1, LAMP1, ACKR2, PAPPA, IGFBP3, FLNA, VAMP2, TUBA1A, TFAP2A, CTLA4, FUT7, EPHA1, PLD6,
PILRA, TGFB2, PSEN2, VAV1, TMEM126A, MRC1, CCL5, GBF1, IL27, ADRB1, IL2, CACNA1H, CHRM3, RPSA, CGA, HBB, COL18A1, PLVAP, APOE, FADD, TRPC6, CNR1, APC, SRC, S100A7,
SNW1, ARRB2, TGFBR1, SERPINB10, STX1A, SOCS1, IL22RA1, CD2AP, SMAD1, OPA1, SCNN1G, MR1, LRRK2, HMOX1, TREM1, F2R, TRAK2, MPIG6B, CD80, CXCL1, SHMT1, FLT1, ADGRG1, CASP8, DISC1,
GPSM2, PTEN, MAPK1, SST, GABBR2, JUN, KIF3B, NLRP3, RO60, STXBP3, USP33, RTN2, CHRNA4, FASLG, EPHA4, DKK1, NUP214, TGFBR3, GCLC, CBFB, ADIPOR1, LRP6, PLA2G4A, VTN, ENTR1,
DICER1, SLC2A2, LAMC2, CD6, CCL20, CD69, PIGV, TGM2, KLRK1, FCER1G, TYK2, HPSE, TBP, SLC27A4, CHRNB2, PPP1CA, NECTIN2, HSPA9, KLK1, EFNA1, IL13, KCNQ4, NEWENTRY, ARHGAP44, ITGA4,
CD160, CARMIL1, HSPA2, GRIA2, MMP9, TREM2, PPP1R9A, KCNC1, JAK2, L1CAM, INSR, HLA-F, KCNH2, NHERF1, CCR1, TMPRSS2, WNT7A, PROCR, C1QC, TP73, PANX1, TAF1, WT1, CEACAM8, TGM1,
IL22RA2, CISD1, TBX19, ZG16B, BLM, ADAM17, GP6, PPP3CA, NR4A2, CRP, STX2, HCST, HMMR, LYVE1, CEACAM5, STATH, KLRD1, TXNDC15, TRO, IGDCC4, PLSCR4, KCNJ1, MESD, SGK1, ACSL3,
MME, SERPINF1, PLA2G2A, ATP6V0A4, DIAPH1, NEU1, CNPY3, DNASE1, DAB2, RAD51, RAB11FIP1, CAPN1, SERPINA1, SLC4A1, MS4A2, XDH, APOC3, IFNGR1, ITGB3, KCNJ18, ADRA1B, ANXA8, SLC35D2, APP, CHRND,
TRAT1, RELN, TIE1, KIR2DL4, THPO, ANXA1, ANKRD13A, RHOB, DCBLD2, FXYD2, ZDHHC17, MAPK8, ST6GALNAC1, UNC13D, IGBP1, AFP, MIR221, CD40, FZD6, PLA2G1B, NRP2, FHOD1, TPM1, TXN, HTT,
IL1RN, RAD23A, KCNA2, F8, RAE1, PRKG1, MR1P1, KCNJ10, MPO, FOSL1, F13A1, CSK, IFNA2, F2RL1, HSPA4, GPCPD1, SCN10A, TLR9, CLCN5, F2RL2, KNG1, ALPG, CLCN3, MIR222, PYCARD,
ALCAM, CD58, VTI1A, FZD7, FGF2, ICAM1, SNAI2, CNTFR, LY75, ALK, GATA4, LAMP2, MMP19, MPP7, CD44, PDCD6, MUC4, MUC17, TF, CCL4, SFTPD, TAS2R38, SLC40A1, FUT1, BMP4,
ELN, RBX1, BLNK, MEPE, IFNA1, ADAMTS9, CCDC50, TMPRSS6, SIRPA, GRIK5, FGFRL1, PTAFR, GRM6, STK39, SCNN1D, LGALS8, MARCHF9, CD276, RAB5A, BIK
